Disease: disease of metabolism
Species: Homo sapiens
Database: Alliance of Genome Resources disease annotations
Description: A disease that involves errors in metabolic processes of building or degradation of molecules.
Identifier: DOID:0014667
Synonyms: metabolic disease; metabolic diseases; thesaurismoses; thesaurismosis
Parent terms: is a Nutritional and Metabolic Diseases
Child terms with annotated genes: mineral metabolism disease (183); acquired metabolic disease (985); phosphorus metabolism disease (22); lipid metabolism disorder (535); inherited metabolic disorder (2292); Proteostasis Deficiencies (504); Metabolic Bone Diseases (115); Metabolic Skin Diseases (30); Malabsorption Syndromes (64); Water-Electrolyte Imbalance (21); Metabolic Brain Diseases (285); Metabolic Syndrome (23); Acid-Base Imbalance (51); DNA Repair-Deficiency Disorders (134)
Further genes annotated only to more specific terms: 2884
Evidence codes: IAGP association of genotype and phenotype; IDA direct assay; IEA electronic annotation; IEP expression pattern; IMP mutant phenotype

Associated genes (182):
- ABCA1: implicated, IAGP PMID:17287470
- ACACA: marker via orthology, IEA based on Acaca (Rno)
- ACADVL: implicated via orthology, IEA based on Acadvl (Rno)
- ACAT2: implicated, IAGP PMID:14557872
- ADIPOQ: implicated, IAGP PMID:19690575 | marker, IEP PMID:17893004; IEP PMID:21625822
- ADM: implicated via orthology, IEA based on Adm (Rno)
- ADRB2: implicated, IAGP PMID:16082424; IAGP PMID:14557466
- AGT: marker via orthology, IEA based on Agt (Rno)
- AGTR1: implicated, IAGP PMID:17211857
- ALDH4A1: implicated via orthology, IEA based on PUT2 (Sce)
- ALDOA: marker via orthology, IEA based on Aldoa (Rno)
- ALPL: marker, IEP PMID:16249437
- AMT (aminomethyltransferase): implicated via orthology, IEA based on Amt (Rno)
- APOA1: implicated, IAGP PMID:21410987 | marker, IEP PMID:17217166; IEP PMID:21410987
- APOA2: marker, IEP PMID:19817643
- APOA5: implicated, IAGP PMID:18789138
- APOB: marker, IEP PMID:16828905
- APOC3: marker, IEP PMID:16298371 | implicated, IAGP PMID:17416293
- APOM: marker, IEP PMID:19539616
- ATP12A: marker via orthology, IEA based on Atp12a (Rno)
- AVP: marker via orthology, IEA based on Avp (Rno) | implicated, IDA PMID:12590641
- BAAT: implicated, IAGP PMID:12704386
- BCHE: marker, IEP PMID:15907830
- BDNF: marker, IEP PMID:11935372
- BGLAP: marker, IEP PMID:21760737
- C2 (complement C2): implicated via orthology, IEA based on Cfb (Rno)
- C3 (complement C3): marker, IEP PMID:16488421
- CAPN10: implicated, IAGP PMID:16546286
- CCK: marker, IEP PMID:17443025
- CCL5: marker via orthology, IEA based on Ccl5 (Rno)
- CD163: marker, IEP PMID:31027316
- CD36: implicated, IAGP PMID:18305138 | implicated via orthology, IEA based on Cd36 (Rno)
- CD40LG: marker, IEP PMID:16423632; IEP PMID:20006362
- CFB: implicated via orthology, IEA based on Cfb (Rno)
- CHEK2: marker via orthology, IEA based on Chek2 (Rno)
- CIITA: implicated, IAGP PMID:17183695
- CLDN14: marker via orthology, IEA based on Cldn14 (Rno)
- CPS1: marker via orthology, IEA based on Cps1 (Rno)
- CRP (C-reactive protein): implicated, IMP PMID:21357282
- CST3: marker, IEP PMID:19887833
- CYBA: marker via orthology, IEA based on Cyba (Rno)
- CYP11B2: implicated, IAGP PMID:17261471
- CYP27B1: implicated via orthology, IEA based on Cyp27b1 (Rno)
- DIO2: implicated, IAGP PMID:18198294
- DKK1: implicated via orthology, IEA based on Dkk1 (Rno)
- DLD: implicated via orthology, IEA based on LPD1 (Sce)
- DMD: marker via orthology, IEA based on Dmd (Rno)
- EPHX1: implicated, IAGP PMID:12878321
- EPHX2: implicated via orthology, IEA based on Ephx2 (Rno)
- F3: marker, IEP PMID:12417540
- FABP2: implicated, IAGP PMID:16919542
- FABP4: marker, IEP PMID:16919044
- FADD: marker via orthology, IEA based on Fadd (Rno)
- FAS (Fas cell surface death receptor): marker via orthology, IEA based on Fas (Rno)
- FASN: marker via orthology, IEA based on Fasn (Rno)
- FTO: implicated, IAGP PMID:21796137; IAGP PMID:32061761
- G6PC1: marker via orthology, IEA based on G6pc1 (Rno)
- G6PD: marker via orthology, IEA based on G6pd (Rno)
- GCH1: implicated via orthology, IEA based on Gch1 (Rno)
- GCKR: implicated, IMP PMID:19861489
- GGT1: marker, IEP PMID:24847614 | implicated, IAGP PMID:17095717
- GHRL: marker, IEP PMID:18552255; IEP PMID:18996292 | implicated, IAGP PMID:16204371
- GNAS: implicated, IAGP PMID:2122458
- GPX3: marker, IEP PMID:24819036
- GSTM1: implicated, IAGP PMID:29452132
- HBB: implicated, IDA PMID:33073963
- HDAC3: marker via orthology, IEA based on Hdac3 (Rno)
- HGF: implicated, IDA PMID:15713721
- HMGCR: marker via orthology, IEA based on Hmgcr (Rno) | implicated via orthology, IEA based on Hmgcr (Rno)
- HMOX1 (heme oxygenase 1): marker via orthology, IEA based on Hmox1 (Rno)
- HNF4A: implicated, IAGP PMID:16804065
- HP: marker, IEP PMID:17007284 | implicated via orthology, IEA based on Hp (Rno)
- HPR: implicated via orthology, IEA based on Hp (Rno)
- HSD11B1: marker via orthology, IEA based on Hsd11b1 (Rno) | implicated, IAGP PMID:21622477; IAGP PMID:23869418; IAGP PMID:28750217 | marker, IEP PMID:23007990
- HSPA8: marker via orthology, IEA based on Hspa8 (Rno)
- ICAM1: marker, IEP PMID:19394054
- IGF1: implicated, IDA PMID:8619365 | marker via orthology, IEA based on Igf1 (Rno)
- IGF1R: marker via orthology, IEA based on Igf1r (Rno)
- IGF2: implicated via orthology, IEA based on Igf2 (Rno)
- IGFBP2: marker, IEP PMID:16915540
- IGFBP3: implicated, IDA PMID:8619365
- IL18: marker via orthology, IEA based on Il18 (Rno)
- IL6R: implicated, IAGP PMID:16817825
- INPPL1: implicated, IAGP PMID:15220217
- INS: marker, IEP PMID:22151886
- IRS1: marker via orthology, IEA based on Irs1 (Rno)
- ITGAV: marker, IEP PMID:16784924
- KL: marker via orthology, IEA based on Kl (Rno)
- LDHA: implicated via orthology, IEA based on Ldh (Dme)
- LDHAL6A: implicated via orthology, IEA based on Ldh (Dme)
- LDHAL6B: implicated via orthology, IEA based on Ldh (Dme)
- LDHB: implicated via orthology, IEA based on Ldh (Dme)
- LDHC: implicated via orthology, IEA based on Ldh (Dme)
- LEP: marker, IEP PMID:19462476 | marker via orthology, IEA based on Lep (Rno)
- LEPR: implicated via orthology, IEA based on Lepr (Rno)
- LIPG: marker, IEP PMID:16354105
- LMNA: implicated, IAGP PMID:15205219
- LRP6 (LDL receptor related protein 6): implicated, IAGP PMID:17332414
- LRPAP1: implicated, IAGP PMID:14557872
- LTA4H: marker, IEP PMID:29067980
- MIR122: marker, IEP PMID:27899485
- MLXIPL: marker via orthology, IEA based on Mlxipl (Rno)
- MTMR9: implicated, IAGP PMID:21796137
- NAMPT: marker, IEP PMID:17556870 | implicated via orthology, IEA based on Nampt (Rno)
- NBN: implicated, IAGP PMID:9590180
- NGF: marker, IEP PMID:11935372
- NGLY1: implicated via orthology, IEA based on Ngly1 (Rno)
- NNMT: marker via orthology, IEA based on Nnmt (Rno)
- NOS1: marker via orthology, IEA based on Nos1 (Rno)
- NOS3 (nitric oxide synthase 3): implicated via orthology, IEA based on Nos3 (Rno)
- NOX1: marker, IEP PMID:16380495
- NPPB: marker, IEP PMID:21808206
- NPY1R (neuropeptide Y receptor Y1): marker via orthology, IEA based on Npy1r (Rno)
- NR1H3: marker via orthology, IEA based on Nr1h3 (Rno)
- OTC: marker via orthology, IEA based on Otc (Rno)
- OXT: marker via orthology, IEA based on Oxt (Rno)
- P2RY2: marker via orthology, IEA based on P2ry2 (Rno)
- PCK1: marker via orthology, IEA based on Pck1 (Rno)
- PCP4: marker via orthology, IEA based on Pcp4 (Rno)
- PCSK1: marker via orthology, IEA based on Pcsk1 (Rno)
- PCSK1N: marker via orthology, IEA based on Pcsk1n (Rno)
- PDHA1: implicated via orthology, IEA based on Pdha1 (Dme)
- PDHA2: implicated via orthology, IEA based on Pdha1 (Dme)
- PDIA3: marker via orthology, IEA based on Pdia3 (Rno)
- PFKL: implicated via orthology, IEA based on Pfk (Dme)
- PFKM: implicated via orthology, IEA based on Pfk (Dme)
- PFKP: implicated via orthology, IEA based on Pfk (Dme)
- PKLR: implicated via orthology, IEA based on Pyk (Dme)
- PKM: implicated via orthology, IEA based on Pyk (Dme)
- PLA2G4A: marker via orthology, IEA based on Pla2g4a (Rno)
- PLA2G6: marker via orthology, IEA based on Pla2g6 (Rno)
- PLA2G7: marker via orthology, IEA based on Pla2g7 (Rno)
- PLAT (plasminogen activator, tissue type): marker, IEP PMID:18249307
- PON1: marker, IEP PMID:14602783
- PPARA: marker via orthology, IEA based on Ppara (Rno)
- PPARG: implicated via orthology, IEA based on Pparg (Rno) | implicated, IAGP PMID:16186413
- PPARGC1A: marker via orthology, IEA based on Ppargc1a (Rno)
- PRL: marker, IEP PMID:16303834
- PTEN: implicated via orthology, IEA based on Pten (Dme)
- PTGS2: marker via orthology, IEA based on Ptgs2 (Rno)
- PTPN11: implicated via orthology, IEA based on Ptpn11 (Mmu)
- RBP4 (retinol binding protein 4): marker, IEP PMID:19339013; IEP PMID:19003725
- REG1A: implicated via orthology, IEA based on Reg1a (Rno)
- REG1B (regenerating family member 1 beta): implicated via orthology, IEA based on Reg1a (Rno)
- REN: marker via orthology, IEA based on Ren (Rno)
- RETN: implicated, IAGP PMID:17598818
- RHEB: implicated via orthology, IEA based on Rheb (Dme)
- RHEBL1: implicated via orthology, IEA based on Rheb (Dme)
- SCD: marker via orthology, IEA based on Scd (Rno)
- SCG3 (secretogranin III): implicated, IAGP PMID:21796137
- SELP: marker, IEP PMID:19061719
- SERPINA12: implicated, IDA PMID:16030142
- SERPINE1: implicated via orthology, IEA based on Serpine1 (Rno)
- SHBG: marker, IEP PMID:17884445
- SIRT1: implicated via orthology, IEA based on Sirt1 (Rno)
- SLC26A4 (solute carrier family 26 member 4): marker via orthology, IEA based on Slc26a4 (Rno)
- SLC34A1: marker via orthology, IEA based on Slc34a1 (Rno)
- SLC4A1: marker via orthology, IEA based on Slc4a1 (Rno)
- SLC4A2: marker via orthology, IEA based on Slc4a2 (Rno)
- SLC5A1: implicated, IAGP PMID:2008213
- SLC6A14: marker via orthology, IEA based on Slc6a14 (Rno)
- SMARCC1: marker, IEP PMID:31922331
- SOAT2: implicated, IAGP PMID:14557872
- SREBF1: marker via orthology, IEA based on Srebf1 (Rno) | implicated, IAGP PMID:18692268
- TF: marker, IEP PMID:17416791
- TGFB1: marker via orthology, IEA based on Tgfb1 (Rno)
- THBD (thrombomodulin): marker, IEP PMID:16567841
- TJP2: implicated, IAGP PMID:12704386
- TLR2: marker via orthology, IEA based on Tlr2 (Rno)
- TNF: marker via orthology, IEA based on Tnf (Rno)
- TNFRSF1A: implicated, IAGP PMID:17200772
- TRPV4: implicated, IAGP
- UCP2: marker via orthology, IEA based on Ucp2 (Rno)
- UCP3: marker via orthology, IEA based on Ucp3 (Rno)
- VCAM1: marker via orthology, IEA based on Vcam1 (Rno)
- VEGFA: marker, IEP PMID:22206010
- VWF: marker, IEP PMID:16764036
- YTHDF1: implicated via orthology, IEA based on PHO92 (Sce)
- YTHDF2: implicated via orthology, IEA based on PHO92 (Sce)
- YTHDF3: implicated via orthology, IEA based on PHO92 (Sce)
- YWHAZ: marker via orthology, IEA based on Ywhaz (Rno)
- ZBTB16: implicated via orthology, IEA based on Zbtb16 (Rno)

Shown not to apply (1):
- PPARG : not implicated, IAGP PMID:18959602
